NPAS2 (neuronal PAS domain protein 2)
Homo sapiens, ChEA3 tissue library, prostate

Content: genes co-expressed with the factor in samples of this tissue

Co-expressed genes (300):
SYNJ2, ETV6, AMPD3, SMAD3, BACE2, ADAMTS9, ADGRF1, GLIS3, PLAGL1, LMO7, BACH2, SMURF1, KLF10, NAV2, IL7, ALDH1A3, LRRC4, SIK3, ANKRD36C, ANKLE2, ARHGAP26, MALL, MAML2, C3orf52, MACC1,
ARAP2, CDC50B, RUNX2, NHS, CEACAM1, ARID3B, HIVEP2, GRAMD2B, NOL4L, SLC8B1, PLEKHM1, APOL6, PTPRK, ARHGAP27, RUNX1, DENND3, OFD1, GABRP, EMP1, RBMS1, CD44, CYP3A5, BHLHE40, MRNIP, MTUS1,
FBXO32, LIPH, RNF213, PRRC2C, ARHGAP21, EVA1C, FRMD4B, USP53, TGIF1, SESTD1, ZSWIM6, HIVEP1, B3GNT7, GAREM1, REV1, SAMD4A, HIVEP3, GAN, WWTR1, ETS1, PSTPIP2, SPTBN1, GLI3, TRAF3IP2, SH2D3A,
ELK3, DUSP5, PITPNC1, RASGRP3, MYO5B, SLMAP, MAP3K4, PLA2R1, PARP14, SOD2, SUSD6, GLIPR1, IL4R, RAPGEF2, ROCK2, FHL2, TAB2, ARHGEF28, ITSN2, TTLL4, SPRED2, BAZ2B, SNX9, NFKBIZ, SH3D19,
TIAM2, CYLD, TACSTD2, TMEM92, MUC20, TSC22D2, ZNF292, MUC4, TNFRSF21, SAT1, TNFAIP3, TPM4, PLEKHA2, TRIO, SYTL4, KPNA7, SRGAP1, SPAG9, GSAP, RUFY3, KMT2A, LYST, CLCF1, IRF2, RNF207,
CARINH, TCF7L2, BCL2, CD59, PGM2L1, MACF1, TRIM38, CLIC6, IKZF2, RAB11FIP1P1, CHD2, GPATCH8, PHLDB2, PLEKHH2, ERAP1, ATXN7, DST, AKAP13, INO80D, SOS1, CRYBG1, ETS2, DGKA, ZNF7, JMJD1C,
DOCK5, BRWD3, ICOSLG, PLEKHM1P1, ACVR1, KDM7A, MYO9B, GCNT3, PDE4B, TANC2, ITPRIPL2, RNF217, KIAA1217, FCHSD1, TRAF1, XYLT1, DUOX1, SIDT1, CASP4, ATXN1, AHNAK, LHFPL2, ARID5B, PRDM1, TCP11L2,
STAT6, TNC, PARD3, PRKCE, TM4SF1, ITGA2, LARGE1, KLF5, DENND2A, RBM6, PELI1, SATB1, CCDC146, KANK1, FOXO1, APOBEC3G, NCOA3, TFCP2, CREB5, IRAK2, TRIB2, ALOX12P2, EPS8L1, BCL6, ABLIM3,
CFLAR, CYTH1, CHD7, SRPX2, RESF1, STARD13, ZHX2, ELF1, AC016549.1, ROBO1, SFSWAP, CLEC2D, ELF3, NLRC5, SMG1, BIRC3, DAB2, FOSL2, ITGB8, MXD1, PTK2, C2CD2, TSPYL5, DNHD1, SP100,
VMP1, EPB41L4A, NIPBL, ZNF662, FRMD6, VGLL1, CAPN8, THSD4, KLF6, RBPMS, LRRFIP1, MAST4, ADGRE2, LGALS3, OTUD4, CBLB, PML, DLGAP4, INSR, ZFC3H1, TRMT44, L3MBTL1, EGR1, GRHL1, AUTS2,
AFDN, ARHGEF3, PCDHGB7, ALPK1, IL33R, ANKRD36B, ARHGAP31, FAM120B, TEP1, FMN1, TENM4, WHAMM, KIF13B, TMEM165, PRKCH, TRAPPC12, IL6ST, RDH10, MET, EP300, KLF7, FGFR1, PLSCR1, HRH1, GABRE,
EPAS1, PHF11, SRC, NUMB, THADA, CD40, DOCK9, ANKRD50, ZNF655, PLEKHG1, RASGEF1B, HDAC7, CDKL5, TRIM56, EXOC6B, DDX60L, RGPD6, RARRES1, DTX4, PALLD, PGS1, KCNK6, USP36, SPEN, LRCH3
